# med-1 (GATA-type domain-containing protein)

Organism: Caenorhabditis elegans
Source: TFLink, small- and large-scale evidence

Targets (136):
- smg-2 (Regulator of nonsense transcripts 1)
- fld-1 (TLC domain-containing protein fld-1)
- smr-1 (Tudor domain-containing protein)
- gcy-33 (Soluble guanylate cyclase gcy-33;guanylate cyclase)
- arf-6 (ADP-ribosylation factor 6)
- lsy-13 (ING family member lsy-13)
- gly-7 (Polypeptide N-acetylgalactosaminyltransferase;Protein-UDP acetylgalactosaminyltransferase 7;putative N-acetylgalactosaminyltransferase 7)
- uba-5 (Ubiquitin-like modifier-activating enzyme 5)
- mig-22 (Chondroitin sulfate synthase mig-22)
- tbg-1 (Tubulin gamma chain)
- tre-1 (Trehalase)
- rps-20 (Small ribosomal subunit protein uS10)
- nhr-255 (Nuclear Hormone Receptor family)
- metl-1 (tRNA (guanine-N(7)-)-methyltransferase)
- plrg-1 (Pleiotropic regulator 1)
- rnf-121 (E3 ubiquitin ligase rnf-121)
- sec-15 (Exocyst complex component 6)
- tomm-20 (Mitochondrial import receptor subunit TOM20 homolog)
- ubr-4 (UBR-type domain-containing protein)
- nmad-1 (DNA N6-methyl adenine demethylase)
- eif-3.C (Eukaryotic translation initiation factor 3 subunit C)
- atg-18 (Autophagy-related protein 18)
- gtsf-1 (CHHC U11-48K-type domain-containing protein)
- ima-1 (Importin subunit alpha-1)
- sre-23 (Serpentine Receptor, class E (Epsilon))
- gob-1 (Trehalose-phosphatase)
- tasp-1 (TASPase homolog)
- swsn-3 (HMG box domain-containing protein)
- pcrg-1 (Parkin coregulated gene protein homolog)
- wrt-3 (Warthog protein 3)
- ekl-1 (Tudor domain-containing protein)
- ccdc-47 (PAT complex subunit CCDC47)
- rpl-15 (Large ribosomal subunit protein eL15)
- hsp-60 (Chaperonin homolog Hsp-60, mitochondrial;Heat shock protein 60)
- lst-6 (Lateral Signaling Target)
- ears-2 (Nondiscriminating glutamyl-tRNA synthetase EARS2, mitochondrial)
- mrck-1 (Serine/threonine-protein kinase mrck-1;non-specific serine/threonine protein kinase)
- atx-2 (Ataxin-2 homolog;Sm domain-containing protein)
- spn-4 (RRM domain-containing protein)
- cdk-9 (putative cyclin-dependent kinase 9)
- fbxc-44 (F-box domain-containing protein)
- mrpl-39 (Mitochondrial Ribosomal Protein, Large)
- mrps-34 (Mitochondrial Ribosomal Protein, Small)
- rde-10 (RNA interference defective protein 10)
- wve-1 (WH2 domain-containing protein;Wiskott-Aldrich syndrome protein family member)
- mdt-19 (Mediator of RNA polymerase II transcription subunit 19)
- ran-5 (RanBD1 domain-containing protein)
- hach-1 (3-hydroxyisobutyryl-CoA hydrolase, mitochondrial)
- idhg-1 (Isocitrate dehydrogenase)
- cyc-1 (Cytochrome c domain-containing protein)
- mog-5 (putative pre-mRNA-splicing factor ATP-dependent RNA helicase mog-5)
- mom-1 (Protein-serine O-palmitoleoyltransferase porcupine)
- rpac-19 (putative DNA-directed RNA polymerases I and III subunit RPAC2)
- let-504 (NF-kappa-B-activating protein C-terminal domain-containing protein)
- dvc-1 (DNA-dependent metalloprotease dvc-1)
- klp-18 (Kinesin motor domain-containing protein)
- chst-1 (Carbohydrate sulfotransferase chst-1)
- gei-6 (GEX Interacting protein)
- rtfo-1 (RNA polymerase-associated protein RTF1 homolog)
- cisd-3.1 (Iron-binding zinc finger CDGSH type domain-containing protein)
- haf-6 (ABC transporter ATP-binding protein;Mitochondrial potassium channel ATP-binding subunit)
- erh-1 (Enhancer of rudimentary homolog)
- vha-9 (putative V-type proton ATPase subunit F)
- flp-23 (VVGQQDFLRF-amide)
- sor-3 (Sop-2-related protein 3)
- srh-16 (Serpentine Receptor, class H)
- hda-1 (Histone deacetylase 1)
- twk-5 (Potassium channel domain-containing protein)
- rrsr-1 (Ribosome biogenesis regulatory protein homolog)
- gst-27 (glutathione transferase)
- ftt-2 (14-3-3 domain-containing protein;14-3-3-like protein 2)
- mrpl-23 (Large ribosomal subunit protein uL23m)
- dlst-1 (Dihydrolipoyllysine-residue succinyltransferase component of 2-oxoglutarate dehydrogenase complex, mitochondrial)
- fust-1 (RNA-binding protein FUS)
- clec-53 (C-type lectin domain-containing protein)
- ekl-4 (DNA methyltransferase 1-associated protein 1)
- prpf-4 (Serine/threonine-protein kinase PRP4 homolog)
- col-72 (Col_cuticle_N domain-containing protein;Collagen triple helix repeat protein)
- pvf-1 (Platelet-derived growth factor (PDGF) family profile domain-containing protein)
- rpl-35 (Large ribosomal subunit protein uL29)
- ttc-7 (TPR_REGION domain-containing protein;Tetratricopeptide repeat protein 7 N-terminal domain-containing protein)
- mel-46 (ATP-dependent RNA helicase;Helicase C-terminal domain-containing protein)
- sas-5 (Spindle assembly abnormal protein 5)
- cpf-2 (RRM domain-containing protein)
- scc-2 (Nipped-B-like protein scc-2)
- phm-2 (Pharyngeal muscle protein 2)
- ragc-1 (Ras-related GTP-binding protein C)
- lev-9 (Protein lev-9)
- rps-28 (Small ribosomal subunit protein eS28)
- set-25 (Histone-lysine N-methyltransferase set-25)
- krr-1 (KRR1 small subunit processome component)
- dhs-8 (SDR family NAD(P)-dependent oxidoreductase)
- gly-13 (Putative alpha-1,3-mannosyl-glycoprotein 2-beta-N-acetylglucosaminyltransferase)
- spe-39 (Spermatogenesis-defective protein 39)
- mtss-1 (Single-stranded DNA-binding protein, mitochondrial)
- ssb-1 (Lupus La protein)
- rnp-6 (Poly(U)-binding-splicing factor rnp-6)
- npp-8 (Nucleoporin Nup133/Nup155-like C-terminal domain-containing protein;Nucleoporin Nup133/Nup155-like N-terminal domain-containing protein;Nucleoporin_N domain-containing protein)
- erfa-3 (GTP-eEF1A C-terminal domain-containing protein;Tr-type G domain-containing protein)
- ajm-1 (Apical junction molecule;Apical junction molecule ajm-1)
- mrpl-12 (Mitochondrial Ribosomal Protein, Large)
- mec-6 (Mechanosensory abnormality protein 6)
- mics-1 (Mitochondrial scaffolding protein 1;PDZ domain-containing protein)
- dad-1 (Dolichyl-diphosphooligosaccharide--protein glycosyltransferase subunit dad-1)
- rsr-1 (PWI domain-containing protein)
- apb-1 (AP complex subunit beta)
- dnj-9 (J domain-containing protein)
- spd-5 (Spindle-defective protein 5)
- dnj-29 (J domain-containing protein)
- spe-48 (UBA domain-containing protein)
- ddp-1 (Mitochondrial import inner membrane translocase subunit Tim8)
- hxk-2 (Phosphotransferase)
- mlcd-1 (Malonyl-CoA decarboxylase, mitochondrial)
- ril-1 (RNAi-Induced Longevity)
- lst-5 (C2H2-type domain-containing protein)
- rpl-3 (Large ribosomal subunit protein uL3)
- sri-5 (Serpentine Receptor, class H;Serpentine Receptor, class T)
- cogc-2 (Conserved oligomeric Golgi complex subunit 2)
- nspc-17 (Nematode Specific Peptide family, group C)
- rps-24 (Small ribosomal subunit protein eS24)
- mpz-3 (PDZ domain-containing protein)
- mdt-6 (Mediator of RNA polymerase II transcription subunit 6)
- math-33 (Ubiquitin carboxyl-terminal hydrolase 7)
- znf-207 (BED-type domain-containing protein)
- piit-1 (BPTI/Kunitz inhibitor domain-containing protein)
- rpn-7 (26S proteasome non-ATPase regulatory subunit 6)
- him-17 (High Incidence of Males (increased X chromosome loss))
- npp-6 (NUP160 middle TPR domain-containing protein)
- ssup-72 (RNA polymerase II subunit A C-terminal domain phosphatase ssup-72)
- mtcu-2 (Protein MTO1 homolog, mitochondrial)
- ran-3 (Regulator of chromosome condensation)
- srpa-68 (Signal recognition particle subunit SRP68)
- lpd-9 (LiPid Depleted)
- hrpl-1 (RRM domain-containing protein)
- algn-13 (UDP-N-acetylglucosamine transferase subunit ALG13)
- npp-18 (Nucleoporin SEH1)
